Organism: Drosophila melanogaster
Source: FlyBase phenotype annotations (phenotypic class, or the anatomical structure affected)

Genes whose perturbation gives this phenotype (2):
- mam (mastermind): mam<ΔC> (embryonic stage 16, increased number) PMID:22046261
- N (Notch): N<55e11> (embryonic stage 16, increased number) PMID:22046261

Phenotype: larval H-cell
Dopaminergic midline interneuron of the larval ventral nerve cord whose cell body is dorsal to the VUM and MNB cells.
Identifier: FBbt:00110179
Synonyms: dopaminergic H-cell interneuron; H cell
Parent terms: is a larval MP3 neuron; is a larval dopaminergic neuron
